# protein targeting to ER (GO:0045047)

Organism: Caenorhabditis elegans
Source: WormEnrichr library Coexpression Predicted GO Biological Process 2018
Set type: genes predicted for the term from their co-expression with genes already linked to it

Genes (200):
acl-9, air-1, aos-1, arch-1, arf-1, arl-5, arl-8, arv-1, arx-6, arx-7, ash-2, atg-5, atp-3, bath-41, blos-2, blos-4, C34C12.8, C34D4.4, C36A4.4, C43E11.9, cap-1, cap-2, ccz-1, cdc-73, ced-10,
cfim-1, cks-1, cni-1, copz-1, coq-4, cox-5A, cpsf-4, crls-1, csc-1, cup-2, dad-1, dbt-1, der-2, dhfr-1, dlc-1, dnj-9, dpy-30, dss-1, dvc-1, eif-3.K, ekl-4, elof-1, emc-6, emg-1, F22B5.10,
F25G6.8, F44E2.6, F45H10.2, F49C12.11, F54E7.9, fath-1, fkb-1, fkb-2, fndc-1, fnta-1, frh-1, garr-1, gna-1, hadb-1, hel-1, his-72, his-74, hmg-1.1, hrpa-1, hsb-1, idi-1, josd-1, kbp-2, kin-10, lcmt-1,
let-607, let-70, lig-4, lin-26, lin-37, lpd-2, lsm-1, lsm-3, ltah-1.1, mag-1, mals-1, mdt-10, mdt-18, mei-1, memb-1, mif-3, mig-2, mlc-5, mom-5, mrg-1, mrpl-10, mrpl-13, mrpl-24, mrps-16, mrps-18A,
mvb-12, mxl-1, nfyb-1, npp-18, nxt-1, nyn-2, ostd-1, otub-1, pal-1, pas-1, pas-6, pbs-2, pbs-4, pbs-7, pfn-1, phb-2, phip-1, pigu-1, pph-6, pqn-51, prx-14, pyk-1, rab-6.1, raga-1, ran-1,
ran-4, rbm-22, rbx-1, rer-1, rfc-3, rfk-1, rib-2, rnf-121, rnf-5, rnp-1, rnp-2, rnp-3, rnp-4, rpb-7, rpn-3, rpn-7, rpt-1, rpt-4, rsp-2, rsp-4, rsp-6, sam-4, sao-1, saps-1, sec-11,
sec-12, sec-61.B, sec-61.G, sftb-6, smo-1, snpn-1, snr-1, snr-3, snr-4, snr-5, snr-6, snrp-3, snu-13, spcs-1, spcs-2, sqv-3, swt-4, T03F1.12, T13F2.2, taf-10, taf-13, thk-1, thoc-5, tmed-4, tmem-208,
top-1, tram-1, trpp-1, trpp-3, trpp-5, ubc-13, ubc-16, ubc-18, ubc-9, ubh-2, unc-50, unc-61, vhl-1, vps-28, vps-29, W09G3.8, wdr-12, xpo-2, Y22D7AL.10, Y48A6B.3, Y54E10A.10, Y54G11A.9, Y57E12AL.6, Y57G11C.33, Y74C10AL.2
